AMINOPTERIN
Homo sapiens, Probes & Drugs

Targets (20):
- ALDH1A1 (aldehyde dehydrogenase 1 family member A1): biochemical pActivity 4.6
- APEX1 (apurinic/apyrimidinic endodeoxyribonuclease 1): biochemical pActivity 4.5
- BLM (BLM RecQ like helicase): biochemical pActivity 4.7
- CASP1 (caspase 1): biochemical pActivity 4.7
- CASP7 (caspase 7): biochemical pActivity 4.5
- DHFR (dihydrofolate reductase): biochemical pActivity 7.76; cellular pActivity 7.6
- FOLA: biochemical pActivity 8.3
- FPGS (folylpolyglutamate synthase): biochemical pActivity 4.75
- HPGD (15-hydroxyprostaglandin dehydrogenase): biochemical pActivity 4.8
- HSD17B10 (hydroxysteroid 17-beta dehydrogenase 10): biochemical pActivity 4.4
- KDM4E (lysine demethylase 4E): biochemical pActivity 4.72
- KMT2A (lysine methyltransferase 2A): biochemical pActivity 4.4
- LMNA (lamin A/C): biochemical pActivity 7.7
- MAPK1 (mitogen-activated protein kinase 1): biochemical pActivity 4.6
- MEN1 (menin 1): biochemical pActivity 4.4
- NFO: biochemical pActivity 4.95
- PDF (peptide deformylase, mitochondrial): inhibitor
- POLB (DNA polymerase beta): biochemical pActivity 4.45
- SLCO1A3: cellular pActivity 6.3
- TDP1 (tyrosyl-DNA phosphodiesterase 1): biochemical pActivity 7.65
